# PIP5K1B (phosphatidylinositol-4-phosphate 5-kinase type 1 beta)

Organism: Homo sapiens
Source: KEA3, HIPPIE library
Content: binding partners from HIPPIE

Interacting proteins (60):
- ACTN1 (actinin alpha 1)
- ACTN4 (actinin alpha 4)
- AHSA1 (activator of HSP90 ATPase activity 1)
- ARF6 (ARF GTPase 6)
- BTK (Bruton tyrosine kinase)
- CBR3 (carbonyl reductase 3)
- CLIC4 (CLIC family member 4)
- ECPAS (Ecm29 proteasome adaptor and scaffold)
- INPP5E (inositol polyphosphate-5-phosphatase E)
- ITGA2 (integrin subunit alpha 2)
- ITGA3 (integrin subunit alpha 3)
- ITGA5 (integrin subunit alpha 5)
- ITGA6 (integrin subunit alpha 6)
- KYAT3 (kynurenine aminotransferase 3)
- LAMTOR5 (late endosomal/lysosomal adaptor, MAPK and MTOR activator 5)
- LARP7 (La ribonucleoprotein 7, transcriptional regulator)
- LHFPL4 (LHFPL tetraspan subfamily member 4)
- MAT1A (methionine adenosyltransferase 1A)
- MCRS1 (microspherule protein 1)
- NEAT1 (nuclear paraspeckle assembly transcript 1)
- PDXK (pyridoxal kinase)
- PFAS (phosphoribosylformylglycinamidine synthase)
- PI4K2B (phosphatidylinositol 4-kinase type 2 beta)
- PI4KA (phosphatidylinositol 4-kinase alpha)
- PI4KB (phosphatidylinositol 4-kinase beta)
- PIK3C2A (phosphatidylinositol-4-phosphate 3-kinase catalytic subunit type 2 alpha)
- PIK3C2B (phosphatidylinositol-4-phosphate 3-kinase catalytic subunit type 2 beta)
- PIK3CG (phosphatidylinositol-4,5-bisphosphate 3-kinase catalytic subunit gamma)
- PIK3R1 (phosphoinositide-3-kinase regulatory subunit 1)
- PIK3R2 (phosphoinositide-3-kinase regulatory subunit 2)
- PIK3R3 (phosphoinositide-3-kinase regulatory subunit 3)
- PIP4K2A (phosphatidylinositol-5-phosphate 4-kinase type 2 alpha)
- PIP4K2C (phosphatidylinositol-5-phosphate 4-kinase type 2 gamma)
- PIP5KL1 (phosphatidylinositol-4-phosphate 5-kinase like 1)
- PLCB1 (phospholipase C beta 1)
- PLCB3 (phospholipase C beta 3)
- PLCB4 (phospholipase C beta 4)
- PLCD1 (phospholipase C delta 1)
- PLCD3 (phospholipase C delta 3)
- PLCG2 (phospholipase C gamma 2)
- PNPO (pyridoxamine 5'-phosphate oxidase)
- RAB10 (RAB10, member RAS oncogene family)
- RAB15 (RAB15, member RAS oncogene family)
- RAB1A (RAB1A, member RAS oncogene family)
- RAB1B (RAB1B, member RAS oncogene family)
- RAB3A (RAB3A, member RAS oncogene family)
- RAB8A (RAB8A, member RAS oncogene family)
- RAB8B (RAB8B, member RAS oncogene family)
- RAC2 (Rac family small GTPase 2)
- RASSF5 (Ras association domain family member 5)
- REL (REL proto-oncogene, NF-kB subunit)
- SCIN (scinderin)
- SPOP (speckle type BTB/POZ protein)
- SYNC (syncoilin, intermediate filament protein)
- TCF4 (transcription factor 4)
- TERF2IP (TERF2 interacting protein)
- UTP14A (UTP14A small subunit processome component)
- WARS1 (tryptophanyl-tRNA synthetase 1)
- WASL (WASP like actin nucleation promoting factor)
- ZNF544 (zinc finger protein 544)
